Organism: Homo sapiens
Source: miEAA, NPInter precursor

microRNAs (1):
hsa-mir-150

microRNA set: NONHSAG038752
